Organism: Homo sapiens
Source: Harmonizome dataset COSMIC Cell Line Gene CNV Profiles
Set type: cell line
Association: gene-cell line associations by copy number variation of gene across cell lines
Measurement: copy number variation by microarray

High copy number (146):
SRD5A1, LRRC14B, PLEKHG4B, NSUN2, MIR4635, NKD2, IRX4, EXOC3-AS1, IRX2-DT, LOC100506688, SLC12A7, CCDC127, PDCD6, IRX2, UBE2QL1, MIR4457, AHRR, CLPTM1L, SDHA, MED10, TPPP, MIR4454, MIR4456, LINC02145, EXOC3,
CEP72, SLC6A19, MIR4277, LOC100996325, MRPL36, TRIP13, NDUFS6, SLC9A3, SLC9A3-OT1, SLC6A18, TERT, ADAMTS16, SLC6A3, IRX1, LPCAT1, LOC728613, SDHAP3, CFAP90, FASTKD3, MTRR, ANKRD33B, MARCHF6, ROPN1L, CMBL, ATPSCKMT,
CCT5, ZDHHC11, DAP, ROPN1L-AS1, LOC729506, MIR4458, C5orf22, BASP1-AS1, DROSHA, MIR4636, SNORD123, RETREG1, BASP1, SEMA5A, PRKAA1, LOC100506548, TAS2R1, SNORD72, ZNF622, SUB1, NPR3, TTC33, CARD6, MARCHF11, RPL37,
PTGER4, PLCXD3, MROH2B, LOC401177, MYO10, C7, OTULINL, C9, EGFLAM-AS2, C6, MIR4637, GDNF, NUP155, EGFLAM, DNAH5, EGFLAM-AS4, GDNF-AS1, RICTOR, WDR70, FYB1, LIFR, LOC100130744, SLC1A3, CPLANE1, MIR3650,
ANKH, DAB2, TRIO, RIMOC1, CAPSL, OXCT1, LOC646719, FBXO4, NIPBL, OSMR, UGT3A1, MIR580, SKP2, UGT3A2, RANBP3L, LMBRD2, FBXL7, TTC23L, RAI14, BRIX1, PRLR, AGXT2, DNAJC21, RAD1, LOC340107,
TENT4A, MIR4278, LOC442132, BRD9, ADCY2, MTMR12, MIR4279, ZFR, LOC285692, PDZD2, GOLPH3, CTNND2, LSP1P3, CDH6, PRDM9, CDH10, CDH9, PMCHL1, GUSBP1, CDH12, CDH18

Low copy number (338):
PNMA2 NUGGC TRIM35 ADRA1A PBK DPYSL2 EPHX2 MIR4287 INTS9 CLU CCDC25 MIR3622A MIR3622B PTK2B SCARA3 ESCO2 STMN4 ELP3 CHRNA2 SCARA5 PEBP4 MCPH1 DOK2 SFTPC EGR3
ERI1 PCM1 ANGPT2 LGI3 XKR5 SH2D4A HMBOX1 XPO7 USP17L1 EBF2 ASAH1 NEFL REEP4 BIN3 TNFRSF10B PPP1R3B ADAM28 LOC100287015 MIR4660 ADAMDEC1 LPL NEFM LZTS1 ADAM7 C8orf58
LOC286114 NAT1 MIR124-1 LZTS1-AS1 MIR4659B INTS10 MIR4659A CSGALNACT1 FGF17 GFRA2 MIR124-1HG MIR597 TNKS NAT2 PDLIM2 RHOBTB2 LOC100128993 CHMP7 SLC18A1 ATP6V1B2 LOC157273 SORBS3 NPM2 DEFB1 TNFRSF10A-DT
DMTN BNIP3L MSR1 FAM86B3P TUSC3 FHIP2B HR TNFRSF10A NUDT18 BAGE FAM66B MIR383 DOCK5 USP17L4 KCTD9 CDCA2 BAGE3 GNRH1 PPP2R2A LOC286083 KBTBD11 DLGAP2 ARHGEF10 MIR596 ERICH1
MYOM2 CLN8 GOT1L1 ERLIN2 RAB11FIP1 BRF2 LOC728024 ZNF703 DDHD2 ADGRA2 ADRB3 PLPBP ASH2L EIF4EBP1 PLPP5 ADAM18 BAG4 STAR LOC100130964 LSM1 LINC03042 TACC1 RNF5P1 ADAM32 ADAM9
HTRA4 TM2D2 KCNU1 PLEKHA2 TCIM SFRP1 UNC5D GINS4 DUSP26 GOLGA7 GPAT4 MAK16 RNF122 RBPMS MBOAT4 DCTN6 GTF2E2 MIR548O2 SMIM18 LEPROTL1 LINC00589 PNOC KIF13B TEX15 MIR4288
DUSP4 MIR3148 WRN PURG ZNF395 FBXO16 FZD3 EXTL3 NRG1-IT3 FGFR1 HGSNAT FNTA ADAM2 POTEA ZMAT4 CHRNA6 CHRNB3 IDO1 IDO2 DKK4 SMIM19 POLB KAT6A NKX6-3 VDAC3
PLAT AP3M2 NRG1 POFUT3 TTI2 LINC00208 MIR598 UBXN8 GSR TDH BLK FAM167A-AS1 MICU3 FAM167A FGF20 XKR6 ZDHHC2 MTMR9 SLC35G5 LETM2 NSD3 SOX7 LOC286059 FGL1 DEFA6
NKX3-1 PINX1 DEFA5 LOC100507156 SLC25A37 PSD3 RP1L1 CLDN23 PDGFRL NKX2-6 DEFA8P MTMR7 R3HCC1 LOXL2 MFHAS1 MIR1322 PHYHIP VPS37A AGPAT5 CNOT7 PIWIL2 PPP2CB SLC7A2 POLR3D ENTPD4
DEFA9P STC1 C8orf74 MTUS1 PRSS55 DEFA11P MIR320A BMP1 HOOK3 THAP1 MIR4469 RNF170 SLC20A2 ANK1 LOC100506990 FAM86B1 FAM86B2 LOC729732 DEFB130A GATA4 LINC02905 NEIL2 ZNF705D DEFA1B MSRA
DEFA4 PPP3CC TNFRSF10C LOC392196 TNFRSF10D SLC39A14 LOC254896 DEFB134 DEFB136 DEFB135 PRAG1 IKBKB LONRF1 FDFT1 GTPBP6 DHRSX CSF2RA LINC00102 ASMTL ZBED1 ASMTL-AS1 SHOX FAM90A25P ASMT MIR3690
CTSB P2RY8 FAM66D LINC00681 CD99P1 LOC340357 LINC00685 TRMT9B PLCXD1 IL3RA SLC25A6 CRLF2 FAM90A2P AKAP17A DEFT1P MIR3926-1 MIR548I3 MIR3926-2 SNORD112 FAM66E PPP2R3B USP17L8 DLC1 C8orf48 DEFA1
TEKT4P2 DEFB109A USP17L3 SGCZ FBXO25 OR4F21 TDRP DEFB109B RPL23AP53 CSMD1 ZNF596 USP17L2 GSTT4 USP17L7 TPTE ZNF705G DEFA10P ZNF705A FAM66A DEFB4A DEFB107B FAM90A7 SPAG11A FAM90A10 DEFB107A
LOC649352 DEFB105A ZNF705B DEFB104B DEFB106A DEFB4B SPAG11B DEFB103A LOC391322 GSTT1 GSTTP2 CFHR1 CFHR3

Gene set: HCC70
disease: primary ductal carcinoma (Cell Line Ontology, CLO_0003658)
